ENDOMETRIUM (BULK)
Homo sapiens, Enrichr library ARCHS4 Tissues

Set type: genes most highly and specifically expressed in a cell line or tissue across uniformly processed public RNA-seq samples
Resource: http://amp.pharm.mssm.edu/archs4

Genes (2314):
A2M A4GNT AACSP1 AADACL2 AADAT ABCA1 ABCA10 ABCA12 ABCA4 ABCA6 ABCG2 ABI3BP ABLIM3 ACCS ACER2 ACKR4 ACOX2 ACSBG2 ACSL5 ACSM6 ACSS3 ACTA2 ACTG1P3 ACTG2 ACVR1
ADAM12 ADAM20 ADAM20P1 ADAM21 ADAM22 ADAM33 ADAM3B ADAMTS1 ADAMTS10 ADAMTS12 ADAMTS15 ADAMTS16 ADAMTS19 ADAMTS2 ADAMTS3 ADAMTS5 ADAMTS6 ADAMTS7 ADAMTS8 ADAMTS9 ADAMTSL1 ADGB ADGRA2 ADGRA3 ADGRB3
ADGRD1 ADGRF5P1 ADGRL2 ADGRL3 ADGRL4 ADH1A ADH6 ADRA1D ADRA2A ADRA2C AEBP1 AFAP1 AFAP1L2 AGGF1P3 AGR2 AHNAK AHNAK2 AIG1P1 AJAP1 AK3P2 AK3P3 AK3P5 AK8 AKAP12 AKAP13
AKR1E2 ALDH1A1 ALDH1A2 ALDH1A3 ALDH1L2 ALDH3B2 ALG10 ALG1L2 ALKAL2 ALMS1 ALMS1P1 AMELX AMER1 AMIGO2 AMMECR1LP1 AMOT AMOTL1 AMOTL2 AMZ1 ANAPC10P1 ANGPTL1 ANGPTL2 ANGPTL3 ANGPTL7 ANKAR
ANKDD1B ANKFN1 ANKHD1-EIF4EBP3 ANKRD13B ANKRD18EP ANKRD20A18P ANKRD20A7P ANKRD20A8P ANKRD26P4 ANKRD34C ANKRD35 ANKRD50 ANKRD61 ANO1 ANO4 ANTXR1 ANTXR2 AOX1 APBA1 APBB2 APCDD1 APLF APOB APOD ARHGAP10
ARHGAP20 ARHGAP21 ARHGAP24 ARHGAP28 ARHGAP29 ARHGAP32 ARHGAP42 ARHGAP6 ARHGEF12 ARHGEF17 ARHGEF25 ARHGEF28 ARHGEF33 ARHGEF34P ARHGEF35 ARHGEF37 ARHGEF5 ARID5B ARL13A ARL4AP1 ARL5AP3 ARL6 ARL9 ARMC3 ARMCX2
ARR3 ARRDC4 ARSJ ASAH2 ASAP2 ASAP3 ASB14 ASIP ASPN ASS1P2 ATE1OSP ATG12P2 ATG2B ATOH8 ATP10D ATP1B1P1 ATP2B4 ATP5F1AP10 ATP5MKP1 ATP5PBP5 ATP5PDP4 ATP6V0E1P1 ATP6V1B1 ATP6V1G1P4 ATP6V1G1P6
ATP6V1G1P7 ATP7B ATP8A2 ATP8A2P2 ATRN ATRNL1 ATXN1 AVPR1A AVPR1B AWAT1 AXIN2 B3GNT9 B4GALNT1 BACE1 BACE2 BAG2 BASP1P1 BBOF1 BBS12 BBS9 BCL2L10 BCO1 BDKRB1 BDKRB2 BEND3P1
BEND6 BEND7P1 BFSP1 BGN BHMT2 BICD1 BIVM-ERCC5 BLID BLTP1 BLZF2P BMP1 BMP2 BMP2KL BMPR1AP1 BMPR2 BMS1P22 BNC1 BNC2 BNIP3P10 BNIP3P13 BNIP3P16 BNIP3P22 BNIP3P24 BNIP3P25 BNIP3P26
BNIP3P27 BNIP3P39 BNIP3P4 BNIP3P40 BNIP3P42 BNIP3P8 BOC BOLA2P2 BRCC3P1 BRD7P4 BRI3BPP1 BTBD10P2 BTBD18 BTBD3 BTC BTN2A3P BTNL2 C11orf16 C1GALT1C1L C1GALT1P1 C1GALT1P2 C1QBPP2 C1QTNF3 C1QTNF3-AMACR C1QTNF5
C1QTNF6 C1QTNF7 C1R C1S C4A C6 C6orf163 C7orf57 CA12 CACHD1 CACNA1C CACNA1G CACNA1H CACNA2D1 CACYBPP1 CACYBPP3 CADPS2 CALD1 CALM2P2 CAMK1G CAMSAP2 CAP2 CAP2P1 CAPN6 CASP12
CATSPERT CAV1 CBLN2 CBLN4 CBX5P1 CC2D2A CC2D2B CCDC121 CCDC144CP CCDC146 CCDC150P1 CCDC170 CCDC172 CCDC192 CCDC33 CCDC39 CCDC54 CCDC68 CCDC7 CCDC71L CCDC74B CCDC8 CCDC83 CCDC89 CCN2
CCN3 CCN4 CCNB2P1 CCNG1P1 CCNJP2 CCT4P2 CD248 CDC42BPA CDC42EP3P1 CDC42P1 CDCA4P1 CDH11 CDH12P2 CDH13 CDH24 CDK4P1 CDKL4 CDRT4 CDX1 CDYL2 CEACAMP10 CEACAMP5 CEMIP CENPCP1 CEP295NL
CFAP43 CFAP44 CFAP47 CFI CFL1P3 CFTR CGNL1 CHCHD4P5 CHIA CHIC1 CHMP1B2P CHODL CHRD CHRM2 CHST3 CHST4 CHSY3 CIAO2AP2 CIBAR2 CILP CKMT2 CLCF1 CLCN5 CLCP1 CLCP2
CLDN1 CLDN14 CLDN18 CLDN20 CLDN24 CLIC4 CLMP CLOCK CLSTN2 CLXN CMTM1 CMYA5 CNGB3 CNRIP1 CNTF CNTN1 CNTN3 CNTN4 CNTN5 CNTNAP1 CNTNAP3P1 COL10A1 COL12A1 COL14A1 COL15A1
COL16A1 COL1A1 COL1A2 COL21A1 COL24A1 COL25A1 COL3A1 COL4A1 COL4A2 COL4A5 COL4A6 COL5A1 COL5A2 COL6A1 COL6A2 COL6A3 COL6A4P1 COL6A6 COL7A1 COPZ2 COQ10BP2 COX5BP3 COX6CP10 COX6CP14 COX6CP16
COX6CP17 COX7A2P1 COX7CP1 CP CPED1 CPN2 CPSF4L CPXM1 CPZ CRABP2 CRACD CREB3L1 CREB3L2 CRHR2 CRIPTOP5 CRIPTOP6 CRISP2 CRISP3 CRISPLD2 CRYBG3 CRYGN CRYZP1 CSMD2 CSNK1A1P1 CSPG4P10
CSPG4P11 CSRNP3 CST1 CST2 CST4 CTAGE14P CTAGE3P CTAGE4 CTAGE6 CTAGE7P CTAGE8 CTAGE9 CTBP2P8 CTHRC1 CTSK CTSO CWH43 CXCL12 CYCSP10 CYCSP24 CYCSP38 CYCSP52 CYP2A6 CYP2A7 CYP2F2P
CYP2G1P CYP2T3P CYP2U1 CYP39A1 CYP3A7 CYP3A7-CYP3A51P CYP4A22 CYP4Z2P CYP7B1 DAAM2 DAB2 DAB2IP DACT1 DCAF12L1 DCDC2 DCDC2B DCHS1 DCHS2 DCN DDI1 DDI2 DDTP1 DDX10P1 DDX18P1 DDX18P5
DDX39BP1 DDX3P1 DDX60 DEFB1 DEFB108B DEFB109B DEFB109D DEFB122 DEFB124 DENND2B DEPTOR DGKH DGKI DHX40P1 DIDO1 DIO2 DIP2C DIP2C-AS1 DIRC1 DISP1 DIXDC1 DKK1 DKK3 DLG5 DLX5
DMGDH DNAAF11 DNAH10 DNAH12 DNAH5 DNAH6 DNAI1 DNAI3 DNAI7 DNAJC13 DNAJC19P5 DNALI1 DNM1P47 DNM1P51 DNMBP DOCK1 DOK6 DPRXP1 DPRXP3 DPRXP4 DPRXP5 DPT DPY19L1 DPY19L1P2 DPY19L2
DPY19L2P1 DPY19L2P5 DRC2 DRP2 DSEL DSP DST DSTNP1 DUOXA1 DUSP5P1 DUTP1 DUTP7 DUXAP8 DUXAP9 DYNAP DYNC2H1 DYRK3 DZIP1 DZIP1L EBAG9P1 EBF1 EBF4 EBLN2 ECEL1P2 ECM1
ECM2 EDA2R EDDM3CP EDNRA EEF1B2P8 EFCAB13 EFEMP2 EFHC2 EFHD1 EFNB2 EFNB3 EFS EGFLAM EGFR EGLN3P1 EHF EIF1AXP2 EIF2S2P5 EIF3KP1 EIF4BP5 EIF4E2P1 ELOA2 ELOCP19 EMILIN1 EMILIN3
EMX2 ENO1P3 ENO4 ENPEP ENPP1 ENPP3 ENPP7P10 ENPP7P12 ENPP7P4 ENPP7P8 ENTPD3 ENTPD7 ENTREP1 EPAS1 EPB41L5 EPDR1 EPHA5 EPHA6 EPHA7 EPS8 EPYC ERCC6L2 ERICH2 ERLEC1P1 ERMAP
ERMP1 ERRFI1 ERVFRD-1 ERVFRD-3 ESR1 EVA1A EVA1C EVC EVC2 EXOC6B EXT1 EXTL1 EYA2 F10 F2R F2RL2 FAM106A FAM106C FAM110C FAM114A1 FAM131B FAM149A FAM162B FAM185BP FAM186B
FAM204CP FAM20A FAM216B FAM217A FAM218A FAM86MP FAM90A11 FAM90A2P FANK1 FAP FAR2P4 FARP1 FAS FAT1 FAT2 FAT4 FBLN1 FBLN2 FBLN5 FBN1 FBN2 FBXL13 FBXL7 FBXO10 FBXO32
FBXO39 FCF1P5 FCF1P7 FCF1P8 FDPSP7 FERMT1 FERMT2 FERP1 FGD1 FGF10 FGF2 FGF7 FGF9 FGL1 FHOD3 FILIP1L FKBP10 FKBP1AP2 FKBP7 FKTN FLG FLNC FLRT2 FMOD FN1
FNDC1 FNDC3A FNTAP2 FOXD4L5 FOXL2 FOXL2NB FOXO1 FRAS1 FREM1 FRG2C FRMD6 FRMPD2 FRRS1 FRS2 FSBP FSTL1 FTH1P24 FTH1P25 FYCO1 FZD1 FZD10 FZD4 FZD6 GABRE GABRP
GABRR2 GABRR3 GALNT13 GALNT4 GAPDHP16 GAPDHP49 GAPDHP52 GARIN1A GARNL3 GAS1 GASK1A GASK1B GAST GATA2 GCM2 GCNT1P1 GCNT7 GCOM1 GDF7 GFPT2 GGNBP1 GJA1 GJA1P1 GJA6P GJA9
GLI1 GLI2 GLI3 GLIS1 GLIS3 GLRB GLT8D2 GLUD2 GLYAT GMNC GNA14 GNG11 GNG12 GNL2P1 GNRH1 GNRHR GOLGA8M GOLGA8Q GOLGA8VP GPAA1P1 GPAA1P2 GPC6 GPR135 GPR151 GPR156
GPR161 GPR39 GPR52 GPR75 GPR78 GPRASP2 GPX8 GRAMD1C GREB1L GREM2 GRHL2 GRIK1 GRIP1 GRP GSDME GSTA3 GSTM5 GTF2F2P1 GTF2IP14 GTF2IP23 GTF2IP9 GUCY1A2 GUCY2GP GULP1 GUSBP9
GXYLT2 GYPA GYPE H2AZP4 H2BW2 H4C2 H4C4 H4C5 H4C6 HABP2 HAND2 HCG9P5 HDAC1P1 HDAC1P2 HDX HECTD2 HEG1 HEMK2 HEPH HEPHL1 HEYL HGD HGF HHAT HHIPL1
HIC1 HIGD1C HIVEP2 HLA-DPB2 HLA-Z HMCN1 HMGB1P14 HMGB1P21 HMGB1P23 HMGB1P41 HMGB1P7 HMGB3P14 HMGB3P21 HMGB3P9 HMGN1P12 HMGN1P2 HMGN1P24 HMGN1P7 HMGN1P8 HMGN2P28 HNMT HNRNPA1P14 HNRNPA1P29 HNRNPA1P49 HNRNPA1P68
HNRNPA1P76 HNRNPA3P11 HNRNPA3P9 HNRNPH1P1 HNRNPMP1 HNRNPRP1 HOMER1 HOXA10 HOXA11 HOXA13 HOXA2 HOXA3 HOXA4 HOXA5 HOXA6 HOXA9 HOXB3 HOXB4 HOXB5 HOXB6 HOXD10 HOXD11 HOXD13 HOXD3 HOXD4
HOXD8 HOXD9 HPSE2 HRNR HSD11B2 HSD3BP5 HSPA12A HSPA8P15 HSPA8P19 HSPA8P4 HSPB6 HSPB8 HSPD1P11 HSPE1P11 HSPE1P13 HSPE1P26 HSPG2 HTR1B HTR1DP1 HTR2B HTRA1 HYDIN HYDIN2 ID4 IFNE
IFNK IFNW1 IFNWP19 IFT70A IFT70B IGBP1P1 IGF1 IGF2 IGFBP1 IGFBP3 IGFBP4 IGFBP5 IGFBP7 IGFL3 IGIP IGKV1OR-2 IGLV5-52 IGSF10 IGSF5 IL15 IL19 IL1R1 IL20RA IL33 IL36R
IL5 IL6ST ILF2P1 IMMP1LP1 IMPG1 IMPG2 INHA INHCAP INPP4B INSL4 INSRR INSYN2A INSYN2B INTS4P1 INVS IP6K3 IPO7P2 IQCF1 IQCH IQUB IRAG1 IRS1 ISLR ISM1 ITGA1
ITGA2 ITGA6 ITGA8 ITGAD ITGAV ITGB3 ITGB6 ITGBL1 ITM2BP1 ITPR3 JADE3 JAZF1 JCAD JTBP1 KANK2 KARS1P1 KARS1P2 KAZALD1 KCND2 KCNG3 KCNH1 KCNIP3 KCNIP4 KCNJ13 KCNJ8
KCNK1 KCNK2 KCNMA1 KCNS2 KCNV2 KCTD11 KCTD14 KCTD7 KCTD9P1 KCTD9P5 KDELR3 KDM4E KDR KERA KIAA0753 KIAA0825 KIAA1210 KIAA1217 KIAA1549 KIAA1755 KIF16B KIF24 KIF26A KIF26B KIF28P
KIF7 KIRREL1 KITLG KLF12 KLF17P2 KLF3P1 KLF5 KLF9 KLHL11 KLHL13 KLHL29 KLHL31 KLRA1P KLRC1 KNOP1P2 KRABD1 KRR1P1 KRT17P7 KRT18P31 KRT18P37 KRT18P5 KRT18P57 KRT18P60 KRT18P63 KRT19
KRT19P4 KRT34 KRT7 KRT80 KRT8P4 KRTAP1-5 KRTAP5-11 KSR1 LAMA1 LAMA2 LAMA3 LAMA4 LAMB1 LAMB2 LAMC1 LAMC3 LAP3P1 LARP4P LAYN LCA5 LCNL1 LDB2 LDHAL6B LDHAL6FP LDHAP2
LECT2 LENEP LEPR LGALS14 LGR4 LGR5 LHCGR LHFPL2 LHX4 LIFR LIMS3 LIMS4 LINC00431 LINGO2 LIPI LMLN LMOD1 LONRF2 LOX LOXL2 LOXL4 LPA LPAR1 LPAR3 LPP
LRCH2 LRFN5 LRGUK LRIG3 LRP1 LRP11 LRP1B LRP4 LRP6 LRRC1 LRRC17 LRRC31 LRRC37A17P LRRC3C LRRC46 LRRC66 LRRC71 LRRC9 LSM3P4 LTBP1 LTBP2 LTO1P1 LTV1P1 LUM LURAP1L
LYARP1 LYPD6 MACF1 MAGOH2P MAMDC2 MAML2 MAMLD1 MAN2A1 MAOB MAP1LC3BP1 MAP3K19 MAP3K5 MAP4K3 MAPK10 MAPK6P3 MARCHF10 MARK1 MARK2P4 MARK2P8 MARK3P1 MARVELD1 MASP1 MAST2 MATN2 MBL1P
MBLAC2 MBNL2 MBOAT1 MCC MED28P3 MEDAG MEGF10 MEGF11 MEIG1 MEIS1 MEIS3 MEIS3P1 MESTP1 MET METTL21AP1 METTL21C METTL24 MEX3A MFAP2 MFAP3 MFAP3L MFAP4 MFSD1P1 MGP MICU3
MID1 MID2 MINAR1 MITF MIX23P3 MKRN2OS MKRN5P MKX MLLT10P1 MLN MME MMP10 MMP11 MMP14 MMP16 MMP19 MMP2 MMP21 MMP27 MMP3 MMP7 MOGAT1 MORF4L1P4 MORF4L1P5 MOV10L1
MOXD1 MPZL2 MRC2 MRGPRE MRGPRF MROH9 MRPS10P1 MRPS18CP6 MRPS6P2 MS4A8 MSANTD2 MSH4 MSLN MSX2 MTAPP2 MTATP6P11 MTATP6P15 MTATP6P19 MTCL1 MTCO1P1 MTCO1P11 MTCO1P28 MTCO1P31 MTCO1P55 MTCO1P8
MTCO2P11 MTCO2P15 MTCO2P19 MTCO3P11 MTCO3P15 MTCO3P39 MTCYBP14 MTCYBP28 MTCYBP3 MTCYBP32 MTHFD1P1 MTMR11 MTND1P11 MTND1P32 MTND1P36 MTND2P2 MTND2P26 MTND3P22 MTND4P14 MTND4P32 MTND5P14 MTND5P15 MTND5P26 MTND6P32 MTRNR2L1
MTRNR2L11 MTRNR2L12 MTRNR2L2 MTRNR2L8 MTUS1 MUC1 MUC16 MUSK MXRA5 MXRA7 MXRA8 MYL6P4 MYL9 MYLK MYO1D MYO1E MYO1H MYO5B MYOC MYOCD MYOF MYZAP MZT1P1 NAA11 NAALAD2
NAALADL2 NALF1 NANOGNBP2 NANOGP5 NANOGP7 NBEAP1 NBEAP3 NBL1 NCAM2 NCR3LG1 NDNF NDP NDUFA3P1 NDUFA3P2 NDUFA9P1 NDUFAF4P4 NDUFB4P1 NDUFB4P10 NDUFB4P6 NDUFB5P2 NECAP1P2 NEK10 NEK11 NEK6 NEO1
NES NFAT5 NFATC4 NHS NID1 NID2 NIP7P3 NIPAL2 NKAIN3 NLGN1 NLGN2 NLGN4X NME5 NMNAT1P1 NNMT NOTCH2NLA NOX4 NOX5 NPB NPIPB9 NPM1P26 NPR1 NPR2 NR2E3 NR2F1
NR2F2 NRBF2P5 NRG1 NRG2 NRP1 NRSN1 NT5C1B NT5E NTAN1P2 NUDT13 NUDT19P5 NUS1P2 NUTM2B NUTM2D NUTM2G NXN NXPE1 NXPE2 NXPE4 NYNRIN OAF OCRL ODAD2 ODAD4 OFD1P17
OGFOD1P1 OGN OLFM5P OLFML1 OLFML2A OLFML2B OLFML3 OMD OMG OR10AE1P OR11A1 OR13D3P OR13E1P OR1B1 OR1F12P OR1H1P OR1J2 OR1J4 OR1L4 OR1L8 OR1Q1 OR2A1 OR2A13P OR2A14 OR2A3P
OR2A4 OR2A7 OR2A9P OR2AE1 OR2AO1P OR2B8 OR2C3 OR2S1P OR3D1P OR4F21 OR4F3 OR52B5P OR52B6 OR52D1 OR52H1 OR52H2P OR52T1P OR52V1P OR5BK1P OR6L2P OR7A17 OR7A19P OR7A5 OR7E100P OR7E126P
OR7E128P OR7E13P OR7E162P OR7E26P OR7E2P OR7E36P OR7E47P OR7E7P OR7M1P OR9A3P OSBPL5 OSBPL9P4 OSCP1 OSMR OSR2 OSTCP1 OSTCP8 OTUB2 OTUD4P1 OVCH1 OVCH2 OVGP1 OXTR P2RY14 P3H2
P4HA2 P4HA3 PABIR1 PABPC1P7 PABPC4L PABPC5 PAEP PAGE4 PAH PAICSP1 PAICSP6 PALLD PALM2AKAP2 PALMD PAMR1 PAPOLB PAPPA PARD3 PARD3B PARM1 PARVA PATE2 PAX2 PAX8 PBX1
PCBP2P1 PCDH10 PCDH12 PCDH15 PCDH18 PCDH19 PCDH20 PCDH7 PCDHA3 PCDHA6 PCDHA7 PCDHA8 PCDHB10 PCDHB12 PCDHB14 PCDHB15 PCDHB18P PCDHB19P PCDHB3 PCDHB4 PCDHB5 PCDHB6 PCDHB7 PCDHB8 PCDHGA11
PCDHGA12 PCDHGA2 PCDHGA3 PCDHGA4 PCDHGA5 PCDHGA7 PCDHGA9 PCDHGB1 PCDHGB2 PCDHGB3 PCDHGB4 PCDHGB5 PCDHGB6 PCDHGB7 PCDHGB9P PCDHGC4 PCDHGC5 PCNAP1 PCOLCE PDC PDCD1LG2 PDCL3P5 PDE3A PDE5A PDE6C
PDE7B PDE8B PDGFC PDGFD PDGFRA PDGFRB PDGFRL PDHA1P1 PDLIM4 PDPK2P PDSS1P1 PDZD9 PDZK1P1 PDZRN3 PEAR1 PEG3 PERP PEX12 PFN1P2 PFN1P6 PGM5 PGPEP1L PGR PHACTR2P1 PHB1P12
PHB1P13 PHB1P2 PHB1P6 PHETA2 PHKA1 PI15 PID1 PIGFP2 PIK3C2G PIK3R1 PIP5K1B PIP5K1P1 PJVK PKDCC PKDREJ PKHD1 PKHD1L1 PKMP3 PLA2G4F PLA2R1 PLAT PLAU PLCB1 PLCH1 PLCL1
PLCXD3 PLEKHA4 PLEKHA5 PLEKHA8 PLEKHG1 PLEKHG7 PLEKHH2 PLET1 PLGLB1 PLN PLPP1 PLPP3 PLPPR4 PLSCR4 PMP22 PMS2P6 POC1B-GALNT4 PODN PODXL POGLUT2 POGLUT2P1 POLHP1 POSTN POU5F1P5 PP2D1
PPEF2 PPIAP10 PPIC PPIHP1 PPM1AP1 PPP1R11P2 PPP1R36 PPP1R8P1 PPP2R2DP1 PPP2R3A PRAME PRB3 PRDM1 PRDM6 PRDM9 PRDX2P3 PRDX3P4 PRELID1P3 PRH2 PRICKLE1 PRICKLE2 PRKAR1AP1 PRKCA PRKD1 PRKG1
PRL PRLR PRMT1P1 PROK1 PROS1 PROX2 PRPH2 PRPS1P2 PRR16 PRRG1 PRRX1 PRSS12 PRSS23 PRSS37 PRSS48 PRSS51 PRTFDC1 PRTG PSD3 PSG1 PSG3 PSG4 PSG6 PSG7 PSG9
PSMA2P1 PSMD10P1 PTCH1 PTCH2 PTCHD3P1 PTCHD4 PTGDS PTGFR PTGFRN PTGS1 PTH1R PTHLH PTK7 PTN PTP4A1P3 PTPDC1 PTPN13 PTPN14 PTPN20 PTPN21 PTPN2P2 PTPRD PTPRG PTPRK PTPRM
PTPRU PTTG1P1 PURG PWWP3B PXDN PYGO1 PYROXD2 QRFP QRSL1P3 QSER1 R3HDM2P1 RAB11FIP1P1 RAB23 RAB27B RAB28P5 RAB3IL1 RAB40A RAB40AL RAB6C RAB6C-AS1 RAB7B RAD17P2 RAD51AP1P1 RAD54B RAI14
RAI2 RALGAPA1P1 RAMP1 RAMP2 RANBP17 RANP4 RANP8 RAP1AP RARB RARG RARRES1 RASL11B RASL12 RASSF8 RBAK RBBP4P2 RBFOX2 RBM17P4 RBM22P4 RBM24 RBM43P1 RBMX2P1 RBMXP4 RBPMS RBPMSLP
RCC2P6 REC114 RECK REV3L RGL1 RGL3 RGMB RGS22 RGS4 RGS7 RGS7BP RGSL1 RHBDF1 RHOBTB1 RHOJ RHOU RIC1 RIMBP3 RIMBP3C RIMKLBP1 RIMKLBP2 RLIMP1 RMDN2 RND3 RNF113B
RNF133 RNF138P1 RNF144A RNF148 RNF150 RNF169 RNF180 RNF183 RNF212B RNGTTP1 RNY4P13 ROBO1 ROR1 ROR2 RORB ROS1 RPEP1 RPEP3 RPEP4 RPL12P11 RPL12P20 RPL12P24 RPL12P31 RPL12P9 RPL13P4
RPL17P17 RPL17P19 RPL17P25 RPL21P23 RPL21P32 RPL23AP17 RPL23AP23 RPL23AP34 RPL23AP36 RPL23AP50 RPL23AP67 RPL23AP70 RPL23AP81 RPL23AP92 RPL31P58 RPL31P60 RPL36AP33 RPL5P13 RPL5P14 RPL6P12 RPL6P7 RPL7AP10 RPL7AP2 RPL7AP28 RPL7AP65
RPL7L1P10 RPL7L1P2 RPL7P14 RPL7P17 RPL7P36 RPL7P49 RPL7P57 RPL9P16 RPS15AP10 RPS15AP16 RPS16P5 RPS20P15 RPS20P31 RPS20P4 RPS23P10 RPS23P5 RPS24P12 RPS27P16 RPS29P22 RPS3AP53 RPS3P2 RPS4XP10 RPS4XP5 RPSAP40 RPSAP41
RPSAP51 RPSAP72 RRH RSL24D1P11 RSL24D1P6 RSPH4A RSPO1 RSPO3 RSU1P3 RTL1 RTL5 RTL8B RUNX1T1 RXFP1 RYKP1 S100A16 S100G S1PR3 SACK1A SALL1 SAMD15 SAMM50P1 SASH1 SCAND3P1 SCARA3
SCARA5 SCGB1D2 SCGB2A1 SCGB2B2 SCML2P2 SCN2A SCN5A SCNN1G SCOCP1 SCTR SCUBE2 SDC2 SDHCP3 SDK1 SEC13P1 SEC14L1P1 SEC16B SEC24A SEC24D SEMA3C SEMA5A SEPTIN10 SERINC4 SERPINA5 SERPIND1
SERPINH1 SERTAD4 SERTM2 SETP10 SETP11 SETP12 SETP5 SF3A3P1 SFR1P1 SFRP1 SFRP4 SGCD SGCZ SGIP1 SGMS2 SH2D4A SH3BP4 SH3D19 SH3GL1P1 SH3PXD2A SH3PXD2B SH3RF3 SHC3 SHC4 SHISA6
SHLD2P2 SHMT1P1 SHROOM2 SHROOM3 SIX4 SLC10A1 SLC10A5 SLC10A7 SLC15A5 SLC16A14 SLC16A4 SLC16A6 SLC16A6P1 SLC18A2 SLC1A1 SLC22A3 SLC24A3 SLC25A14P1 SLC25A15P3 SLC25A15P5 SLC25A2 SLC25A27 SLC25A36P1 SLC25A39P1 SLC26A10P
SLC26A2 SLC26A7 SLC2A10 SLC2A12 SLC2A3P2 SLC2A3P4 SLC30A1 SLC34A2 SLC35E1P1 SLC35F4 SLC35G6 SLC38A11 SLC39A14 SLC39A6 SLC44A3 SLC45A1 SLC49A4 SLC5A3 SLC5A9 SLC68A2P SLC7A2 SLC7A4 SLC9C1 SLFN12 SLFN5
SLFNL1 SLITRK6 SLPI SMAD6 SMAD9 SMARCA1 SMC1B SMG1P1 SMG1P3 SMG1P6 SMO SMOC2 SMPDL3A SMTN SNAI2 SNCAIP SNED1 SNRPCP11 SNRPGP12 SNRPGP15 SNRPGP18 SNRPGP4 SNX18P12 SNX18P1Y SNX18P3
SNX18P5 SNX25 SNX25P1 SNX33 SNX7 SOAT2 SOCS5 SOCS5P4 SOCS6 SOHLH2 SOX17 SOX5 SPACA5 SPAG17 SPARC SPARCL1 SPATA12 SPATA18 SPATA31F1 SPATA9 SPIN2A SPIN3 SPINK7 SPMAP2L SPOCK1
SPON1 SPON2 SPRY3 SPTLC1P1 SRMP2 SRP68P3 SRP72P2 SRPX SRPX2 SRRM1P3 SSC5D SSPN SSXP10 ST6GAL2 ST6GALNAC2 ST6GALNAC3 ST6GALNAC4P1 ST6GALNAC5 STAB2 STARD13 STC1 STK36 STON1 STON1-GTF2A1L STRA6
STS STX18 STX19 SUCLG2P4 SUFU SUGCT SUGT1P1 SUGT1P2 SULF1 SULF2 SULT1C3 SULT1C5P SUMO2P15 SUMO2P8 SVEP1 SYCP2 SYDE1 SYF2P2 SYN3 SYNPO2 SYPL2 SYTL4 SYTL5 TACR1 TACR2
TAF13P2 TAF7L TAF9BP2 TAGLN TANC1 TAS2R1 TAS2R10 TAS2R12P TAS2R13 TAS2R14 TAS2R15P TAS2R19 TAS2R20 TAS2R3 TAS2R30 TAS2R31 TAS2R43 TAS2R46 TAS2R5 TAS2R50 TAS2R63P TAS2R64P TAS2R6P TATDN1P1 TATDN2P1
TATDN2P2 TBC1D16 TBC1D19 TBC1D3 TBC1D3P5 TBC1D9 TBCAP2 TBX2 TBX3 TCAF1P1 TCEAL7 TCF12 TCIM TDRD15 TDRD6 TEAD1 TEAD2 TEAD3 TEK TEKT1 TENM3 TENM4 TET1 TEX101 TEX38
TFAP2C TFCP2L1 TFPI TFPI2 TGFB1I1 TGFB2 TGFB3 TGFBI TGM2 THAP12P7 THAP12P8 THBS2 THNSL2 THSD4 THSD7A THSD7B THUMPD3P1 THY1 TICAM2 TIGD2 TIGD4 TIGD6 TIGD7 TIMM9P1 TIMM9P2
TIMP2 TIMP3 TJP1 TLCD3A TLCD4-RWDD3 TLE1 TLL1 TLN2 TLR4 TM6SF2 TMC3 TMED10P2 TMED11P TMED6 TMED7-TICAM2 TMEM100 TMEM101 TMEM117 TMEM132B TMEM132C TMEM14EP TMEM196 TMEM200A TMEM200B TMEM215
TMEM26 TMEM260 TMEM35A TMEM37 TMEM39A TMEM47 TMEM87B TMEM92 TMLHE TMPPE TMPRSS11CP TMPRSS11D TMTC1 TMTC2 TMX2P1 TNC TNFRSF19 TNFRSF21 TNS1 TNS2 TNXB TP53TG3D TPBG TPMTP2 TPST1
TPTE TPTE2 TPTE2P5 TRAM1L1 TRAM2 TRANK1 TRHDE TRHR TRIM17 TRIM26BP TRIM32 TRIM60P17 TRPA1 TRPC1 TRPC3 TRPC4 TRPC6 TRPS1 TRPV4 TSEN15P2 TSHR TSHZ1 TSHZ3 TSKU TSNAX-DISC1
TSPAN1 TSPAN11 TSPAN12 TSPAN9 TSPYL6 TSSK3 TSSK4 TTC12 TTC3P1 TTLL11 TUB TUBA3D TUBA3E TUBB4BP2 TUBB8P1 TULP3 TUSC3 TWIST1 TWIST2 TWSG1 TXNDC8 TXNP6 TXNRD3 TYRO3P UACA
UBE2CP1 UBE2CP2 UBE2CP3 UBE2D3P3 UBE2FP3 UBE2Q2P16 UBE2Q2P6 UBE2V1P1 UBE2V2P4 UBL5P4 UBQLNL UBTD2 UBXN10 UCN2 UGT2B7 UHRF2P1 ULBP3 ULK4 UNC5B UNC5C UPP2 UQCRBP3 USH2A USP17L11 USP17L2
USP17L4 USP17L7 USP32P3 USP45 USP51 USP53 USP9YP21 UST UTS2B VANGL1 VASN VCAN VCL VDAC1P13 VDAC2P1 VEGFC VGLL3 VN1R108P VN1R80P VN1R81P VN1R83P VN1R84P VPS13B VPS13D VPS26AP1
VPS26BP1 VSTM4 VSTM5 VTCN1 VWA3A VWA8 VWC2 WDFY3 WDR35 WDR72 WDR86 WEE2 WFDC12 WLS WNT2 WNT4 WNT5A WNT5B WT1 WWC2 WWTR1 XBP1P1 YAP1 YBX1P3 YPEL4
YY2 ZBBX ZBED3 ZBED6 ZBED8 ZBTB20 ZBTB38 ZBTB6 ZBTB8OSP1 ZC2HC1B ZC3HAV1L ZCCHC24 ZDHHC1 ZDHHC4P1 ZEB1 ZFP28 ZFP3 ZFP69 ZFP69B ZFP92 ZFPM2 ZFYVE9 ZHX3 ZKSCAN2 ZKSCAN8
ZKSCAN8P1 ZNF106 ZNF112 ZNF132 ZNF137P ZNF185 ZNF214 ZNF221 ZNF229 ZNF239 ZNF248 ZNF275 ZNF280C ZNF285BP ZNF287 ZNF29P ZNF300 ZNF300P1 ZNF311 ZNF33BP1 ZNF35 ZNF354B ZNF354C ZNF41 ZNF415P1
ZNF436 ZNF443 ZNF449 ZNF454 ZNF460 ZNF484 ZNF491 ZNF501 ZNF502 ZNF503 ZNF510 ZNF516 ZNF559-ZNF177 ZNF572 ZNF587P1 ZNF597 ZNF618 ZNF697 ZNF704 ZNF709 ZNF717 ZNF726 ZNF727 ZNF750 ZNF75BP
ZNF75D ZNF782 ZNF805 ZNF81 ZNF833P ZP3RP ZPBP ZPBP2 ZSCAN12P1 ZSCAN20 ZSCAN23 ZSWIM5 ZSWIM5P1 ZXDA
